# ABprp

Organism: Caenorhabditis elegans
Source: Alliance of Genome Resources curated wild-type expression

embryonic cell

Genes expressed here (22):
- ceh-13 (Homeobox protein ceh-13): (Nematoda Life Stage, in situ reporter) PMID:11820809
- glp-1 (glp-1/Notch intracellular domain): (Nematoda Life Stage, immunohistochemistry) PMID:8168128
- hlh-25 (Helix-loop-helix protein 25): (Nematoda Life Stage, in situ reporter) PMID:15935776
- hlh-26 (Helix-loop-helix protein 26): (Nematoda Life Stage, in situ reporter) PMID:15935776
- hlh-27 (BHLH domain-containing protein): (Nematoda Life Stage, in situ reporter) PMID:15935776
- hlh-29 (BHLH domain-containing protein): (Nematoda Life Stage, in situ reporter) PMID:15935776
- inx-3 (Innexin-3): (Nematoda Life Stage, immunohistochemistry) PMID:12679112
- lit-1 (Serine/threonine kinase NLK): (Nematoda Life Stage, in situ reporter) PMID:15066285
- mes-3 (Polycomb protein mes-3): (Nematoda Life Stage, immunohistochemistry) PMID:11729149
- mom-2 (Protein mom-2): (14-cell embryo Ce, RNA in situ) PMID:28049659
- mrg-1 (Mortality factor related protein 1): (Nematoda Life Stage, immunohistochemistry) PMID:17215300
- ngn-1 (Helix-loop-helix protein ngn-1): (Nematoda Life Stage, in situ reporter) PMID:32273286
- nhr-2 (Nuclear hormone receptor family member nhr-2): (Nematoda Life Stage, immunohistochemistry) PMID:9133437
- plp-1 (Transcriptional activator plp-1): (Nematoda Life Stage, immunohistochemistry) PMID:19084000
- ref-1 (Regulator of fusion ref-1): (Nematoda Life Stage, in situ reporter) PMID:15935776
- scc-1 (Sister chromatid cohesion protein 1): (Nematoda Life Stage, immunohistochemistry) PMID:12808038
- sdz-33 (F-box associated domain-containing protein sdz-33): (Nematoda Life Stage, in situ reporter) PMID:15581881
- sdz-36 (SKN-1 Dependent Zygotic transcript): (Nematoda Life Stage, in situ reporter) PMID:15581881
- sdz-4 (F-box domain-containing protein): (Nematoda Life Stage, in situ reporter) PMID:15581881
- sun-1 (Sun domain-containing protein 1): (Nematoda Life Stage, immunohistochemistry) PMID:15100407
- ten-1 (EGF-like domain-containing protein;Teneurin-1;Tox-GHH domain-containing protein): (Nematoda Life Stage, in situ reporter) PMID:15936327
- wee-1.1 (Membrane-associated tyrosine- and threonine-specific cdc2-inhibitory kinase wee-1.1): (Nematoda Life Stage, in situ reporter) PMID:25181289; (Nematoda Life Stage, RNA in situ) PMID:10209262

Identifier: WBbt:0006451
Parent terms: is a embryonic cell
